Kinase: EPHB4 (EPH receptor B4)
Species: Homo sapiens
Database: KEA3, PhosphoNetworks.rawKSI library
Content: substrates found on protein microarrays (PhosphoNetworks)

Substrates (25):
ALDOC ANKS1A ARHGAP20 ASAP3 CDK9 COPRS CSRP3 ECSIT EIF3C ELF2 LIG1 MBNL3 MSL3 NFATC4 NFYB OTUD7B PHF3 POP7 PRKAG3 RBM17 STK26 TERF2IP TFAM UHMK1 ZNF564
